GO term: meiotic strand invasion involved in reciprocal meiotic recombination
Species: Macaca mulatta
Database: Gene Ontology annotations
Description: The cell cycle process in which double strand breaks are formed and repaired through a double Holliday junction intermediate resulting in meiotic recombination. Meiotic recombination is the cell cycle process in which double strand breaks are formed and repaired through a double Holliday junction intermediate.
Identifier: GO:0010774
Parent terms: is a meiotic strand invasion; part of reciprocal meiotic recombination
Aspect: biological process
Evidence codes: IBA biological aspect of ancestor

Genes annotated directly (1):
- PSMC3IP (PSMC3 interacting protein): involved in, IBA
